Disease: NEURODEVELOPMENTAL DISORDER WITH SPASTICITY, CATARACTS, AND CEREBELLAR HYPOPLASIA
Species: Homo sapiens
Database: Rat Genome Database disease ontology annotations
Description: This disease is an autosomal recessive disorder characterized by global developmental delay with variably impaired intellectual development. Common features include axial hypotonia, peripheral spasticity, dystonia, cataracts, and seizures.
Identifier: DOID:9003448
Synonyms: NEDSCAC
Parent terms: is a cerebellar hypoplasia; is a cataract; is a Neurodevelopmental Disorders; is a Muscle Spasticity
Evidence codes: IAGP association of genotype and phenotype

Genes annotated directly (1):
- MED27 (mediator complex subunit 27): IAGP from ClinVar; IAGP from OMIM; IAGP from ClinVar PMID:25741868
